autosomal recessive isolated ectopia lentis 2
Homo sapiens, Alliance of Genome Resources disease annotations

An isolated ectopia lentis that has material basis in homozygous or compound heterozygous mutation in the ADAMTSL4 gene on chromosome 1q21.

Identifier: DOID:0111149
Synonyms: ECTOL2; Isolated Ectopia Lentis, Autosomal Recessive
Parent terms: is a autosomal recessive disease; is a isolated ectopia lentis
Evidence codes: IAGP association of genotype and phenotype; IEA electronic annotation

Associated genes (1):
- ADAMTSL4 (ADAMTS like 4): implicated via orthology, IEA based on Adamtsl4 (Mmu) | implicated, IAGP
